Organism: Homo sapiens
Source: miEAA, NPInter mature

microRNAs (30):
hsa-miR-589-3p, hsa-miR-195-3p, hsa-miR-1236-3p, hsa-miR-191-3p, hsa-miR-1253, hsa-miR-3192-5p, hsa-miR-588, hsa-miR-15b-3p, hsa-miR-107, hsa-miR-4306, hsa-miR-4286, hsa-miR-497-3p, hsa-miR-424-3p, hsa-miR-1914-3p, hsa-miR-15a-3p, hsa-miR-548b-3p, hsa-miR-23b-3p, hsa-miR-103a-2-5p, hsa-miR-16-1-3p, hsa-miR-140-3p, hsa-miR-877-3p, hsa-miR-624-3p, hsa-miR-6838-5p, hsa-miR-296-3p, hsa-miR-331-3p,
hsa-miR-3133, hsa-miR-4292, hsa-miR-185-3p, hsa-miR-136-3p, hsa-miR-149-3p

microRNA set: PI4KB
